# clear cell chondrosarcoma

Organism: Homo sapiens
Source: Harmonizome dataset DISEASES Text-mining Gene-Disease Association Evidence Scores
Set type: disease
Association: gene-disease associations from automated text-mining of biomedical literature
Measurement: association by text-mining

Genes (17):
- EXT2 (exostosin glycosyltransferase 2)
- SPARC (secreted protein acidic and cysteine rich)
- ALPG (alkaline phosphatase, germ cell)
- ALPP (alkaline phosphatase, placental)
- ALPL (alkaline phosphatase, biomineralization associated)
- VIM (vimentin)
- LYZ (lysozyme)
- KRT8 (keratin 8)
- ACAN (aggrecan)
- RUNX2 (RUNX family transcription factor 2)
- SRY (sex determining region Y)
- KRT20 (keratin 20)
- PTHLH (parathyroid hormone like hormone)
- KRT7 (keratin 7)
- TP53 (tumor protein p53)
- PTH (parathyroid hormone)
- BGLAP (bone gamma-carboxyglutamate protein)
